Organism: Homo sapiens
Source: ChEA3 tissue library, osteoblast
Content: genes co-expressed with the factor in samples of this tissue

Co-expressed genes (300):
TCEAL4, SIAE, CICP27, C15orf40, PRSS27, DNAAF1, RP11-467J12.4, CGNL1, ZDHHC24, ZFHX3, TCEAL3, SCRT2, SHE, TTLL11, GUCY2EP, SH2D3A, ZEB1, SVOPL, PSPN, TSSC2, SNHG32, PRAM1, KLHL33, ZSCAN22, C9orf85,
AC109486.1, PRB1, MEFV, CACNA1F, MYADML, GPX4, GABRG3, ZNF707, FAM153A, FBXW4, MYT1L, TSLIG3C, FLT3LG, CDHR4, CTB-159G17.3, ZBTB47, LDHBP1, RP11-231P20.2, CTB-134H23.3, MORN3, C1orf115, LCN8, LRG1, CTD-3088G3.8, TMEM266,
NUDT16, H2BC26, HINT3, C22orf46P, RASSF3, C1orf167, SYF2, XKR4, OR4C3, HLA-V, TMEM91, CABP4, METTL21A, CA11, ASPHD1, SLC9A4, RP11-2I17.1, ZNF354B, APOE, MTURN, RP11-492D6.3, RP11-192H23.4, OR1X1P, HYAL4, GDF11,
RNF20, XKR9, TMEM216, NECTIN4-AS1, MYO1F, DUX4L19, IFT54, AC110926.4, ACKR2, RHBG, GPR82, ESF1, LAIR1, SPACA6, ADIPOQ, PABIR3, RP11-566K19.12, RPS6P20, TAF3, BRDT, IGHVII-30-43, ANKDD1A, CDK11B, ZNF326, USHBP1,
AL354828.2, RP11-814E24.1, KBTBD12, PTCRA, CRTAP, PLEKHA4, ZSWIM9, CENPB, NSRP1, C2orf81, CDH17, PGPEP1, SHC1P2, MAS1, DRC8, TCF23, TCEANC2, HMGB1P39, TLCD2, SIGLEC10, STAP2, ATP1B4, PCDH11Y, NFKBIB, ELAVL4,
MYOZ3, DCX, PALM3, UNC79, ARL5C, CHCHD7, CYP4B1, CCDC88B, CTC-539A10.7, ZC3H8, GSG1L, EIF4E1B, TMBIM7P, KPNA7, CREB3L3, POU2AF1, PIGP, MS4A10, CFDP1, P2RX5-TAX1BP3, CACNG8, CEACAM22P, MARVELD3, LRRC69, HMGN5,
TP53INP2, CDH12, UPB1, BTBD7P1, MS4A7, AVPR1A, ALAD, PCNPP2, BCL2L2, PSMG4, FUT2, TAF15, RBM47, LIM2, TRAK2, ELMO1, SPIB, CCR4, RILPL2, ANAPC16, TRIM41, AC007347.1, SYP, YTHDC1, CA14,
TMEM105, ACSL6, TCP10L3, SULT1C4, YWHAQP5, CSKMT, CMB9-22P13.1, CASP16P, FAM74A4, HAMP, ATG10, KIN, CSF2RA, PNLIPRP1, DNAJC5B, OLA1P2, SLC5A5, SPATA21, PSMC3IP, IKZF3, RBM22P2, NET1, SEC14L3, IL40, VSIG1,
TCEAL2, RP11-58E21.1, STUM, HTR3E, AC008132.13, PIWIL3, RP11-483E23.2, AP006285.1, AP006285.2, SAG, DOCK8, MYO15A, RGMA, ZC3H13, CRIPTO, MROH7, BCAS1, PRAMEF7, DNAJC21, CD33, AGBL2, ZNF835, NIBAN3, PDCD6IPP2, MYO3B,
SPIRE2, COA8, BORCS8, GPR37L1, SYTL1, UPF3B, ZSCAN10, KLB, SLC11A1, OR4N1P, PRAMEF11, RETNLB, SYNJ2BP, ZNF157, HNRNPH3, BCRP2, IGIP, AC093826.1, ATAD3C, SCIMP, CIMIP5, GAB2, C1orf210, UQCRB, CTRC,
RP4-701O16.5, HTR1E, CWC27, DSCAML1, BTBD17, MFAP1, RP11-153M7.3, AC073065.3, HNRNPA1P40, GPATCH4, CEACAM8, RP11-486A14.1, AC092933.4, ALDH1L1, CHST12, CTC-281F24.3, RPL17, AP005901.1, PYHIN1, AC011380.8, RPL23, APOBEC3A, AC073657.1, GPX1, PKP4,
CYTH4, NDUFV3, A1BG, HLA-F, KIR2DL3, GLIPR1L2, XXBAC-BCX105G6.12, TNFRSF9, MED15P9, RP11-66N5.2, CEP19, SALL1P1, FCAR, HIRIP3, CTC-543D15.1, EPB41L4A, RASGRP3, ANKRD62, ZNF665, MUC4, BNIP3P37, RP11-10O17.1, C4orf36, RNASE10, BBLN

Transcription factor: ZNF843 (zinc finger protein 843)
